Organism: Homo sapiens
Source: Enrichr library lncHUB lncRNA Co-Expression
Set type: genes whose expression correlates most with the named gene across public RNA-seq samples
Resource: https://amp.pharm.mssm.edu/lnchub/

Genes (100):
HIGD2A, C22orf15, CAPN12, SAMD1, TNFAIP2, ABHD11, OST4, CYREN, PPP1R16A, MEIS1, F8A3, BCAM, ZBTB46, ZFP92, HOXD3, F8A1, PRKCI, CHRAC1, KLHL14, MIX23, SOX18, IRF2BPL, SPON1, RPP38, PGLS,
TMEM223, COX5B, PHYKPL, PBX2, C19orf84, KLK7, HOXD4, ZNF503, CTU1, TMUB1, TRIR, MUC16, GLRX5, ATP6V1B1, TMEM35B, ISYNA1, CCDC73, F8A2, NXNL2, PARS2, C8orf82, WT1, RHEX, EMX2, POLR2J,
DOK5, LIPT2, C20orf204, PPP1R35, NR2F6, RNF5, RNF207, GLI4, VPS37D, TMCO6, PINLYP, ATP5MJ, HDAC7, MEIG1, ATP5MF, ZNF467, CHCHD10, SLC2A4RG, FCHO1, BANF1, ZNF90, LRRC61, DNAJC30, DOK7, KATNAL2,
NUAK2, SMAD6, TMEM139, SDHD, GSTK1, AGBL5, ZNF250, NDUFS8, TMEM179B, GARIN5A, RBM38, CTF1, FAM90A1, ALKBH6, DNAJC4, LBHD2, H3Y1, PRSS21, ZNF691, ZNF579, C19orf53, SAMD10, FOLR1, KCNK15, NPR1

Set: LINC00605
